# NCIH716 LARGE INTESTINE

Organism: Homo sapiens
Source: Enrichr library Cancer Cell Line Encyclopedia
Set type: genes highly expressed in a cancer cell line relative to other lines
Resource: https://portals.broadinstitute.org/ccle/home

Genes (266):
MEP1B LOC100506557 NSMCE2 PPP1R36 CDH17 ROGDI LOC100506126 HEPACAM2 CLTRN CPNE4 TRIM15 FLYWCH2 ENTPD5 ADPRHL1 MAOB LOC100128098 A1CF HOXA6 CHRM3 PLEKHH2 NHERF2 SYNGR4 DCX PVT1 PCDH9
SQLE SLC5A12 APOH RFX6 HABP2 FGL1 ARX CBLN4 NR2F1 MFAP4 LDB3 PRRT2 TMEM198 SLC1A7 LRP1B LOC100506421 TRIB1 LOC100507235 POU1F1 PCSK1 NR1H4 SULT1E1 GLDN POU6F2 LTK
CLRN3 OTX1 PKD1 SHC2 LOC100133311 COL28A1 RNF32 TPPP CACNA1H AKR1C4 MSRB2 GAS2 RYR2 ETV1 ZNF804A BRINP3 SYTL5 MYO1A B3GALT2 NDUFB9 SLC9B1 SOX6 NAV2-AS4 VGF ALB
TTN MUC13 LINC00410 INSM2 ELAPOR1 GLRA2 PDE4C NKAIN3 PHEX CSMD3 C1QTNF9 H4C8 HHIPL2 IFT140 NNAT KCNJ8 RAB3C GABRA5 AMBP CYRIA CLCN4 HNF4A SP5 XCL1 AMER3
HOXA11 LOC641365 SLC26A7 SVOP TRPC3 PCK1 KCNMB2 HS3ST5 GCG PPEF1 LUZP2 ATOH1 GJA3 AKR7A3 DCHS2 TPH2 GRM5 PON1 ANKRD30B SHC4 NEB MIR7-3HG H2BC17 CD36 LOC100505985
TMED6 WASHC5 LRRC28 GABRR1 LHX9 NPW CHN2 FAP ASPA ARHGEF9 SLC17A4 STX1A CHRNA3 KRT40 PITX2 C1orf53 GABRA6 CTXN3 LOC100506289 SMCO3 GSTA1 PM20D1 BARHL1 SST ANXA10
LOC100132234 ERBB4 KLB CDK5R2 ANO3 PEX5L-AS2 DISP2 ZNF385B HAPLN1 ADH6 LOC100506016 GABRB2 RAB26 C3orf80 CYP2B6 ASXL3 DACH1 TTLL6 LOC100287813 GNGT1 KCNB2 WDR25 ANKS4B CBLN1 PTGDR2
BRS3 NCAM1 GABRA1 LOC100507594 TMEM63C SMAD9 SHISA7 PCDHA5 PRPH ACAP3 CCDC158 COL24A1 STMN2 GUCA2A HS6ST3 CXXC4 VSNL1 FAXDC2 WDR72 LGI1 SPINK4 PLCXD3 CYP1B1-AS1 MTSS1 SOSTDC1
NDST4 RBFOX1 FYB2 COXFA4L2 CHGA ZXDB CDHR5 AMBN LRRC31 ZNF81 FFAR2 CCDC181 LOC100505875 ZNF572 MS4A8 MICAL2 STK31 LOC157381 LOC146336 CACNA2D2 SHF SI TMEM74 H2BW2 LOC441204
CABP7 FRZB BEST2 DEPTOR LINC00955 NXPH1 NKAIN2 PRL CRYBA2 SERPINA10 LOC285326 EML5 SLC2A13 TMPRSS3 SCG3 CSRNP3 KLHL32 GUCA2B FSD1L F5 CHGB PTGER2 UGT2A3 DCDC1 KCNJ3
LOC285205 LOC100287765 FGF9 LOC643072 SCN3B KLRC3 ANGPTL1 SBSPON COL14A1 UGT2B15 OLFM3 GNAT3 ACMSD FSTL5 HNF1A CADM2
